Compound: 5-Phosphoribosyl 1-pyrophosphate
Species: Homo sapiens
Database: DSigDB
Evidence: text mining of abstracts

Genes named with it (5):
- QPRT (quinolinate phosphoribosyltransferase): PMID 21206019, 23192029, 23192029, 20047306, 20047306, 20047307
- NT5C2 (5'-nucleotidase, cytosolic II): PMID 22132970, 22132970, 23992315, 23992315, 23992315, 21401502
- REG3A (regenerating family member 3 alpha): PMID 22132970, 22649686, 23622405, 23992315, 23992315, 21401502
- ATP8A2 (ATPase phospholipid transporting 8A2): PMID 21826208, 22989207, 21045009, 22132967, 21634403, 21963988
- GP1BB (glycoprotein Ib platelet subunit beta): PMID 20021999, 20021999, 22132967, 23190330, 23190330, 22246954
